Organism: Mus musculus
Source: Alliance of Genome Resources disease annotations
Evidence codes: IEA electronic annotation

Associated genes (8):
- Xrcc1 (X-ray repair complementing 1): implicated via orthology, IEA based on XRCC1 (Hsa)
- Cxcr4 (C-X-C motif chemokine receptor 4): marker via orthology, IEA based on CXCR4 (Hsa)
- Ackr3 (atypical chemokine receptor 3): marker via orthology, IEA based on ACKR3 (Hsa)
- Cttn (cortactin): marker via orthology, IEA based on CTTN (Hsa)
- Ubr5 (ubiquitin protein ligase E3 component n-recognin 5): marker via orthology, IEA based on UBR5 (Hsa)
- Traf6 (TNF receptor-associated factor 6): marker via orthology, IEA based on TRAF6 (Hsa)
- Socs1 (suppressor of cytokine signaling 1): marker via orthology, IEA based on SOCS1 (Hsa)
- Kmt2c (lysine (K)-specific methyltransferase 2C): marker via orthology, IEA based on KMT2C (Hsa)

Further genes annotated to more specific terms (23):
- Rela (Rela proto-oncogene, NFKB subunit)
- Cdkn1a (cyclin dependent kinase inhibitor 1A)
- Nat2 (N-acetyltransferase 2 (arylamine N-acetyltransferase))
- Nat3 (N-acetyltransferase 3)
- Erbb2 (erb-b2 receptor tyrosine kinase 2)
- Cat (catalase)
- Egfr (epidermal growth factor receptor)
- Plcg1 (phospholipase C, gamma 1)
- Ada (adenosine deaminase)
- Erbb3 (erb-b2 receptor tyrosine kinase 3)
- Foxl2 (forkhead box L2)
- Gpx1 (glutathione peroxidase 1)
- Mlh1 (mutL homolog 1)
- Mmp2 (matrix metallopeptidase 2)
- Mir136 (microRNA 136)
- Map2k4 (mitogen-activated protein kinase kinase 4)
- Xdh (xanthine dehydrogenase)
- Mir31 (microRNA 31)
- Ptger2 (prostaglandin E receptor 2 (subtype EP2))
- Msh2 (mutS homolog 2)
- Nat1 (N-acetyl transferase 1)
- Erbb4 (erb-b2 receptor tyrosine kinase 4)
- Cdc73 (cell division cycle 73, Paf1/RNA polymerase II complex component)

Disease: laryngeal carcinoma
A larynx cancer that has material basis in epithelial cells.
Identifier: DOID:2600
Synonyms: carcinoma of larynx
Parent terms: is a larynx cancer; is a carcinoma
Child terms with annotated genes: laryngeal squamous cell carcinoma (24)
